CAF-1 complex
Arabidopsis thaliana, Gene Ontology annotations

A conserved heterotrimeric protein complex that promotes histone H3 and H4 deposition onto newly synthesized DNA during replication or DNA repair; specifically facilitates replication-dependent nucleosome assembly with the major histone H3 (H3.1). In many species the CAF-1 subunits are designated p150, p60, and p48.

Identifier: GO:0033186
Synonyms: chromatin assembly factor 1 complex
Parent terms: is a protein-containing complex
Aspect: cellular component
Evidence codes: IBA biological aspect of ancestor; IPI physical interaction

Genes annotated directly (2):
- FAS2 (Transducin/WD40 repeat-like superfamily protein): part of, IPI with FAS1, MSI1 PMID:11163246; IBA
- FAS1 (chromatin assembly factor-1 (FASCIATA1) (FAS1)): part of, IPI with WNK10, MSI1 PMID:11163246; IBA
